# anatomical structure homeostasis

Organism: Homo sapiens
Source: Harmonizome dataset GO Biological Process Annotations 2015
Set type: biological process

A homeostatic process involved in the maintenance of an internal steady state within a defined anatomical structure of an organism, including control of cellular proliferation and death and control of metabolic function. An anatomical structure is any biological entity that occupies space and is distinguished from its surroundings. Anatomical structures can be macroscopic such as a carpel, or microscopic such as an acrosome. (Gene Ontology, GO_0060249)

Genes (213):
ABCA12, ACACA, ACD, ACP5, ACTB, ACTG1, ADD1, ADGRF5, ADRB2, AIPL1, ALB, ALDOA, ANKRD11, APC, APEX1, ARMS2, ATM, AZGP1, B2M, BARD1, BAX, BBS1, BBS10, BBS4, BCL2,
BLM, CAPN3, CAV3, CCN2, CD34, CD7, CDH3, CFL2, CHMP2B, CHMP4B, CHRNA1, CNGB1, CNOT12, COL14A1, COL2A1, COL9A1, CORO1A, CSF1, CST4, CTC1, CTNNB1, CTSH, CTSK, CUBN, CXADR,
CYTL1, DCLRE1B, DCLRE1C, DKC1, DMD, DNA2, EPAS1, ERCC4, F2R, FEN1, FGGY, FH, FOXC1, GAA, GATA2, GCNT2, GIGYF2, GNAS, GPR55, H3-4, HAAO, HIF1A, HOMER1, HOMER2, HOXA13,
HSPB1, IHH, IL20RB, IL6, IL7, ILDR2, ITGB1, JCHAIN, KCNJ1, KDR, KLHL10, KRT1, LARGE1, LARGE2, LCN1, LDB1, LDB2, LIG1, LIPA, LPCAT1, LRRK1, LTF, LYZ, MRE11, MSTN,
MTM1, MUC13, MUC2, MUC4, MUC6, NAPSA, NBN, NCDN, NELL2, NOD2, NOX4, NSMCE2, OPRPN, P2RX4, P2RX7, PARP1, PARP3, PBLD, PCNA, PDGFRB, PFKM, PIF1, PIGR, PINX1, PIP,
PLG, POC1B, POLA1, POLA2, POLD1, POLD2, POLD3, POLD4, POLE, POLE2, POT1, POTEE, POTEF, POTEI, POTEJ, PRDM14, PRDX1, PRIM1, PRIM2, PRKDC, PRKN, PRLH, PRR4, PTGES3, PTH,
PTH1R, PTHLH, PTK2B, RAB7A, RAC1, RAC2, RAD50, RAD51D, RBP4, RFC1, RFC2, RFC3, RFC4, RFC5, RPA1, RPA2, RPA3, RPE65, RTEL1, SASH3, SCX, SERPINA3, SFTPD, SGCZ, SMC5,
SMC6, SMG6, SOD1, SOX9, SP100, SRC, SRF, STK11, STN1, STRAP, TEP1, TERF1, TERF2, TERF2IP, TERT, TEX15, TF, TFF1, TINF2, TLR4, TLR9, TNFSF11, TPP1, TRAF6, TULP1,
TYRO3, VEGFA, VPS54, VSIG1, WDR36, WHRN, WRN, XRCC5, XRCC6, ZG16B, ZNF675, ZNF830, ZSCAN4

Link: http://amigo.geneontology.org/amigo/term/GO:0060249
